# PMC2896697-425939.f1.xls-DOWN-hsa-mir-221

Organism: Homo sapiens
Source: Enrichr library Rummagene signatures
Set type: gene sets mined from supplementary tables of open-access papers
Resource: https://rummagene.com/

Labelled down (302):
SRSF2, HNRNPA3, KDR, SEMA3B, KSR1, ATXN1, YWHAG, PTBP3, SLITRK5, PCDHA13, ATP11B, FOXN2, PITPNM2, NOVA1, PAK1, ITGA3, DUSP19, PCGF3, KSR2, GNAI2, ETS1, RALGAPA1, IL1RAPL1, WDR35, PCDHA8,
PNRC2, PLEKHA2, MARCKS, PCMTD1, RECK, ZFYVE16, AIDA, OSBPL3, NLK, TRPC3, KBTBD7, HEG1, RSBN1L, MLLT6, SNX4, TP53BP2, DCLK1, LHFPL2, TRAM2, RBM24, COMMD3-BMI1, HIPK1, KIT, SH3PXD2B, LYSMD1,
E2F2, GPM6A, H3-3A, GTF2B, SH3BP4, PHACTR4, FNDC3B, PCDHA7, PLCL2, NUFIP2, SPTSSA, AKAP13, AXIN2, SHANK2, KIF16B, CREBZF, ATAD2B, RIMBP2, NIPAL4, STK24, CAPRIN2, ADAMTS6, ZEB2, BMI1, HOXA7,
APAF1, WEE1, ZNF654, EFCAB14, DLG2, VAPB, FIGNL2, RTL4, SNX29, SUN2, PCDHAC2, PTGR3, NAP1L1, PCDHA4, GNAI3, DKK2, PRKRA, ANGPTL2, TET2, CHSY1, REV1, THRB, AAK1, DNAL1, GRB10,
YTHDC1, ZNF618, KPNA2, CLVS2, SRCIN1, ZNF629, GLI2, MON2, PCDHA10, NFAT5, PPP3R1, ST8SIA1, DYRK1A, TMCC1, GTF2E1, TIPARP, AJAP1, ZSWIM4, WASF2, FAM222B, TFAP2A, DCUN1D1, ECPAS, TNRC6B, DCAF7,
SLC2A13, CDKN1C, ATOSA, ITGB3, RANBP2, WSB2, NTF3, IKZF4, KHDRBS2, AP3M1, ETS2, TCF12, RNF4, ARNT, PCDHA11, SYT10, ERBB4, IGF1, FPGT, VGLL4, SEC62, PTCHD1, DCUN1D4, BICDL1, MYBL1,
SOCS3, ACVR2B, OLA1, RAB1A, KANSL1, AMMECR1, SLC4A4, CD47, PPP1R15B, UPF1, CCDC88A, H3-5, SPRED2, MBD2, NECTIN1, EMX2, KMT2A, PCDHA1, AGFG1, NRK, BCL2L11, PCDHAC1, RFX7, TBC1D22B, ESR1,
NSUN4, BCL11B, ANKRD52, UBE2J1, TRPS1, CNOT2, FMR1, BRWD1, DCAF12, MYLIP, ANKHD1, ANAPC16, HECTD2, RNF44, SOX11, OSTM1, ADAM11, APPBP2, MIDN, TLNRD1, LGALSL, BBC3, SOCS1, RGS6, EIF3J,
HIPK2, PCDHA3, PIK3R1, SLC40A1, PCDHA6, VASH1, ZFPM2, TCF4, TIMP3, TP53INP2, ZFP36, PAIP1, NFYB, NDFIP1, TMEM132B, ANKRD10, WDR37, ZC3H13, CASZ1, ZMYM2, GABRA1, DPP8, KPNA1, IRX5, BEND4,
CTTN, RNPS1, KLHL24, SNAP29, MEGF9, PRUNE1, FAT2, PCDHA2, CD4, IGF2BP2, CUX2, PCDHA9, PLCXD3, CCN1, ASPH, MIA3, NAP1L5, CAMKK1, MSL2, RND2, WDR47, POGZ, SRSF10, MIER3, FOXO3,
CPEB3, ITGB8, ARF4, TOX, RANBP10, PDGFA, MEX3A, BMERB1, MED1, TIMP2, LRRTM2, DCX, KCNA1, EIF5A2, AP3B2, CXCL12, SOX10, RIMS3, NAA25, BMF, TLE3, TSC22D3, TCF3, KDSR, DICER1,
ZNF385A, CRKL, IRF2, ZFAND5, SLAIN2, STYX, ARID1A, CDKN1B, ANKHD1-EIF4EBP3, SNCB, CBL, PHF2, DMRT3, SLC1A2, PDIK1L, RAB22A, MYO10, CD2AP, CDON, FNDC3A, THBS1, FOS, CBFB, PCDHA5, SBK1,
FRS2, SNX29P2

Study: PMC2896697
